Disease: Heimler syndrome 1
Species: Homo sapiens
Database: GenCC gene-disease validity submissions
Identifier: MONDO:0024544

Genes (1):
- PEX1 (peroxisomal biogenesis factor 1): moderate (autosomal recessive, Ambry Genetics); strong (autosomal recessive, G2P) PMID:10636745 PMID:26387595
